Set: alpha1
Species: Homo sapiens
Database: Harmonizome dataset Phosphosite Textmining Biological Term Annotations
Set type: biological term
Association: protein-biological term associations by occurrence of biological term in abstracts of publications describing phosphosite on protein
Measurement: association by text-mining

Genes (48):
- ACACA (acetyl-CoA carboxylase alpha)
- ACACB (acetyl-CoA carboxylase beta)
- AKT1 (AKT serine/threonine kinase 1)
- ATP1A1 (ATPase Na+/K+ transporting subunit alpha 1)
- CACNA1B (calcium voltage-gated channel subunit alpha1 B)
- CACNA1C (calcium voltage-gated channel subunit alpha1 C)
- CACNA1D (calcium voltage-gated channel subunit alpha1 D)
- CACNA1E (calcium voltage-gated channel subunit alpha1 E)
- CACNB2 (calcium voltage-gated channel auxiliary subunit beta 2)
- CAMK1 (calcium/calmodulin dependent protein kinase I)
- CAMK2A (calcium/calmodulin dependent protein kinase II alpha)
- CDKN1B (cyclin dependent kinase inhibitor 1B)
- CREB1 (cAMP responsive element binding protein 1)
- EGFR (epidermal growth factor receptor)
- EIF4EBP1 (eukaryotic translation initiation factor 4E binding protein 1)
- ESRRA (estrogen related receptor alpha)
- FXYD1 (FXYD domain containing ion transport regulator 1)
- GABRA1 (gamma-aminobutyric acid type A receptor subunit alpha1)
- GABRB1 (gamma-aminobutyric acid type A receptor subunit beta1)
- GABRB3 (gamma-aminobutyric acid type A receptor subunit beta3)
- GLRA3 (glycine receptor alpha 3)
- GLRB (glycine receptor beta)
- GUCY1A1 (guanylate cyclase 1 soluble subunit alpha 1)
- GUCY1B1 (guanylate cyclase 1 soluble subunit beta 1)
- HSPB1 (heat shock protein family B (small) member 1)
- ITGB1 (integrin subunit beta 1)
- KCNE1 (potassium voltage-gated channel subfamily E regulatory subunit 1)
- KPNA2 (karyopherin subunit alpha 2)
- MAPK1 (mitogen-activated protein kinase 1)
- MAPK14 (mitogen-activated protein kinase 14)
- MAPK3 (mitogen-activated protein kinase 3)
- MTOR (mechanistic target of rapamycin kinase)
- MYL12B (myosin light chain 12B)
- PGAP3 (post-GPI attachment to proteins phospholipase 3)
- PLCG1 (phospholipase C gamma 1)
- PPP1R12A (protein phosphatase 1 regulatory subunit 12A)
- PPP1R14A (protein phosphatase 1 regulatory inhibitor subunit 14A)
- PRKAA1 (protein kinase AMP-activated catalytic subunit alpha 1)
- PRKAA2 (protein kinase AMP-activated catalytic subunit alpha 2)
- PRKAB1 (protein kinase AMP-activated non-catalytic subunit beta 1)
- PRKACA (protein kinase cAMP-activated catalytic subunit alpha)
- RARA (retinoic acid receptor alpha)
- RET (ret proto-oncogene)
- RPS6KB1 (ribosomal protein S6 kinase B1)
- SRC (SRC proto-oncogene, non-receptor tyrosine kinase)
- TFAP2A (transcription factor AP-2 alpha)
- THRA (thyroid hormone receptor alpha)
- VASP (vasodilator stimulated phosphoprotein)
